Gene-disease associations from all sources, text mining included, DisGeNET
Organism: Homo sapiens

Pancreatic symptom: CFTR, NOTCH2, PRSS1, SPINK1, CTRC
Pancreatic triacylglycerol lipase deficiency: PNLIP
Pancreatic trypsinogen deficiency: PRSS1
Pancreaticobiliary Malunion: CTNNB1
Pancreatitis, Calcific: ADH1B, SPINK1
Pancreatitis, Graft: HMOX1
Panencephalitis: AQP4, RPL10, IGKV3-7
Pangastritis: TLR4, NOD2
Pangastrointestinal system dysfunction: CRP, IL10, SST, TAPBP, BTBD8
Panhypopituitarism - X-linked: SOX3
Panic disorder without agoraphobia: FMR1, SLC6A2, MPEG1
Panniculitis, Lupus Erythematosus: TRBV20OR9-2, MYC, EIF2B5, CXCL13, RTRAF
Panniculitis, Nodular Nonsuppurative: SERPINA1
Panniculus: APOE, FGF2, FGF13, GLB1
Panperitonitis: RUNX3
Panuveitis, bilateral: IGAN1
Papillary Lung Adenocarcinoma: IRF6, MYC
Papillary and follicular adenocarcinoma: BRAF, EDNRA, EGF, KRAS, TP53
Papillary carcinoma of the breast: AREG, RET
Papillary carcinoma, clear cell: BRAF, CA9, KRAS
Papillary glioneuronal tumor: PRKCA, SLC44A1
Papillary renal cell carcinoma, familial: MET
Papillary squamous cell carcinoma: CDKN2A, H3P10, TP53
Papillary transitional cell carcinoma: ERBB2, HRAS, PTEN, TP53, VEGFA
Papillary tumor of the pineal region: BRAF, CRX, FOXJ1, IDH1, SPDEF
Papilloma of breast: TP53
Papillorenal syndrome: PAX2, EYA1, HTC2, SIX1, KIF26B
Pappenheimer Body Count (lab procedure): PUS1
Pappenheimer body (morphologic abnormality): PUS1
Papulopustular Rash: EGFR, EGF
Papulopustular Rosacea: IL17A, TSLP
Parachordoma: S100A1, S100B, TBX1
Parachute malformation of mitral valve: ARSD
Paracousis: TTPA, NIPBL, SRRM4
Paradoxical increased cortisol secretion on dexamethasone suppression test: PRKAR1A, TP53, PDE11A
Paradoxical myotonia: SCN4A
Parafoveal telangiectasia: PLXNA2, CNTF, GSTP1, HPGDS
Paragangliomas with Sensorineural Hearing Loss: SDHD
Paragonimiasis: GOT2, CCL17, CTSF
Parakeratosis Variegata: HLA-A, HLA-E
